Organism: Homo sapiens
Source: GenCC gene-disease validity submissions

Genes (1):
- ZNF750 (zinc finger protein 750): limited (unknown, Labcorp Genetics (formerly Invitae)) PMID:16751772 PMID:18256691; supportive (autosomal dominant, Orphanet) PMID:16751772; moderate (autosomal dominant, G2P) PMID:16751772; limited (autosomal dominant, PanelApp Australia) PMID:16751772 PMID:22185198; 1 more

Disease: seborrhea-like dermatitis with psoriasiform elements
Identifier: MONDO:0012446
